cyclin L-CDK11 complex
Macaca mulatta, Gene Ontology annotations

A protein complex consisting of cyclin L and cyclin-dependent kinase 11 (CDK11). Cyclins are characterized by periodicity in protein abundance throughout the cell cycle. Cyclin-dependent kinases represent a family of serine/threonine protein kinases that become active upon binding to a cyclin regulatory partner.

Identifier: GO:0180038
Synonyms: Cdk11-Cyclin L complex
Parent terms: is a cyclin-dependent protein kinase holoenzyme complex
Aspect: cellular component
Evidence codes: IEA electronic annotation

Genes annotated directly: part of, IEA (4):
CCNL1, CCNL2, CDK11, LOC701413
